# GOBP_EXCITATORY_SYNAPSE_ASSEMBLY

Organism: Homo sapiens
Source: MSigDB 2026.2.Hs, GO biological process

excitatory synapse assembly

Members (44):
CSMD2 IQSEC2 LRRC4C LRFN1 PLXNB2 VSTM5 WNT5A LRRC4B CDKL5 PTK2B NLGN1 NRXN2 ADGRL2 PRICKLE2 NRXN1 C1QL3 SRGAP2C LRRTM2 WNT7A PRICKLE1 PTEN PTPN13 ZDHHC12 LRFN4 SHANK3
NLGN2 CRIPT GRID2 RELN SEMA4A LATS1 C1QL2 SRGAP2 DLG4 NPTX1 ABI3 PTPRS CLSTN3 IL1RAP CASKIN1 NRXN3 LRRC4 CBLN1 ADGRL3

Exact source: GO:1904861
